Organism: Mus musculus
Source: Alliance of Genome Resources disease annotations
Evidence codes: IEA electronic annotation; TAS traceable author statement

Associated genes (2):
- Col1a2 (collagen, type I, alpha 2): implicated via orthology, IEA based on COL1A2 (Hsa)
- Col1a1 (collagen, type I, alpha 1): implicated, TAS (Col1a1<M1Jrt>) PMID:24443344; TAS (Col1a1<M1Jrt>) PMID:26277094; TAS (Col1a1<tm1.1Jcm>) PMID:10608859 | implicated via orthology, IEA based on COL1A1 (Hsa)

Disease: osteogenesis imperfecta type 4
An osteogenesis imperfecta that is characterized by bone fragility and normal sclerae and has material basis in dominantly inherited mutations in the COL1A1 gene on chromosome 17q21.33 or the COL1A2 gene on chromosome 7q21.3.
Identifier: DOID:0110340
Synonyms: OI4; OI, type IV; osteogenesis imperfecta type IV; osteogenesis imperfecta with normal sclera; osteogenesis imperfecta with normal sclerae
Parent terms: is a autosomal dominant disease; is a osteogenesis imperfecta
